Organism: Homo sapiens
Source: miEAA, miRWalk GO mature

microRNAs (31):
hsa-let-7d-5p hsa-miR-92a-3p hsa-miR-93-3p hsa-miR-192-5p hsa-miR-92b-3p hsa-miR-26b-5p hsa-miR-181a-5p hsa-miR-454-3p hsa-miR-744-5p hsa-miR-1296-5p hsa-miR-20a-5p hsa-miR-24-3p hsa-miR-196a-5p hsa-miR-26a-5p hsa-miR-615-3p hsa-miR-423-5p hsa-let-7b-5p hsa-miR-378a-3p hsa-miR-19b-3p hsa-miR-324-5p hsa-miR-128-3p hsa-miR-17-5p hsa-miR-124-3p hsa-miR-215-5p hsa-miR-106b-5p
hsa-miR-193b-3p hsa-miR-148b-3p hsa-miR-16-5p hsa-miR-155-5p hsa-miR-30a-5p hsa-miR-320a-3p

microRNA set: GO0005761 mitochondrial ribosome
